ELK3
Homo sapiens, miEAA, NPInter mature

microRNAs (159):
hsa-miR-744-3p, hsa-miR-526b-3p, hsa-miR-569, hsa-miR-548k, hsa-miR-17-3p, hsa-miR-519d-3p, hsa-miR-519b-3p, hsa-miR-193b-3p, hsa-miR-410-3p, hsa-miR-4735-5p, hsa-miR-663b, hsa-miR-23c, hsa-miR-4299, hsa-miR-548a-3p, hsa-miR-205-3p, hsa-miR-365a-3p, hsa-miR-497-3p, hsa-miR-520b-3p, hsa-miR-4269, hsa-miR-1252-5p, hsa-miR-559, hsa-miR-365b-3p, hsa-miR-181a-3p, hsa-miR-4289, hsa-miR-300,
hsa-miR-3202, hsa-miR-302a-3p, hsa-miR-520c-3p, hsa-miR-27b-3p, hsa-miR-548b-3p, hsa-miR-10a-3p, hsa-miR-500b-5p, hsa-miR-520d-5p, hsa-miR-512-3p, hsa-miR-378f, hsa-miR-302d-3p, hsa-miR-495-3p, hsa-miR-182-3p, hsa-miR-520a-5p, hsa-miR-146a-3p, hsa-miR-27a-3p, hsa-miR-181a-2-3p, hsa-miR-23a-3p, hsa-miR-519a-3p, hsa-miR-518d-3p, hsa-miR-4301, hsa-miR-412-3p, hsa-miR-381-3p, hsa-miR-3148, hsa-miR-20a-3p,
hsa-miR-155-3p, hsa-miR-100-3p, hsa-miR-579-3p, hsa-miR-589-3p, hsa-miR-1298-5p, hsa-miR-362-3p, hsa-miR-371a-3p, hsa-miR-1284, hsa-miR-20b-3p, hsa-miR-106a-3p, hsa-miR-876-5p, hsa-miR-1271-3p, hsa-miR-548j-5p, hsa-miR-378d, hsa-miR-373-3p, hsa-miR-503-3p, hsa-miR-6835-3p, hsa-miR-664a-3p, hsa-miR-539-5p, hsa-miR-548h-5p, hsa-miR-501-3p, hsa-miR-3123, hsa-miR-302b-3p, hsa-miR-15b-5p, hsa-miR-454-3p,
hsa-miR-548a-5p, hsa-miR-361-3p, hsa-miR-181d-5p, hsa-miR-4295, hsa-miR-1323, hsa-miR-708-3p, hsa-miR-583, hsa-miR-335-3p, hsa-miR-4315, hsa-miR-526a-5p, hsa-miR-518e-3p, hsa-miR-548o-3p, hsa-miR-105-3p, hsa-miR-548n, hsa-miR-921, hsa-miR-372-3p, hsa-miR-181c-3p, hsa-miR-378i, hsa-miR-378e, hsa-miR-378c, hsa-miR-510-5p, hsa-miR-96-5p, hsa-miR-935, hsa-miR-570-3p, hsa-miR-302e,
hsa-miR-518f-3p, hsa-miR-520e-3p, hsa-miR-146b-3p, hsa-miR-16-1-3p, hsa-miR-130a-3p, hsa-miR-548d-3p, hsa-miR-203a-3p, hsa-miR-1204, hsa-miR-301b-3p, hsa-miR-28-3p, hsa-miR-299-3p, hsa-miR-19b-1-5p, hsa-miR-1179, hsa-miR-1910-5p, hsa-miR-488-3p, hsa-miR-29b-1-5p, hsa-miR-3167, hsa-miR-658, hsa-miR-301a-3p, hsa-miR-519c-3p, hsa-miR-3174, hsa-miR-523-3p, hsa-miR-506-3p, hsa-miR-195-3p, hsa-miR-3666,
hsa-miR-582-3p, hsa-miR-223-3p, hsa-miR-1276, hsa-miR-4286, hsa-miR-2053, hsa-miR-424-3p, hsa-miR-4260, hsa-miR-181b-5p, hsa-miR-548w, hsa-miR-422a, hsa-miR-323a-3p, hsa-miR-4311, hsa-miR-106b-3p, hsa-miR-644a, hsa-miR-93-3p, hsa-miR-377-3p, hsa-miR-124-3p, hsa-miR-1279, hsa-miR-378h, hsa-miR-219a-2-3p, hsa-miR-378a-5p, hsa-miR-500a-3p, hsa-miR-548i, hsa-miR-548l, hsa-miR-548c-3p,
hsa-miR-154-3p, hsa-miR-522-3p, hsa-miR-378b, hsa-miR-3143, hsa-miR-23b-3p, hsa-miR-491-3p, hsa-miR-424-5p, hsa-miR-130b-3p, hsa-miR-548e-3p
